Relations of Homo sapiens MISP3 in curated interaction databases, through Pathway Commons

MISP3 interacts with BIRC3 (BioGRID) [PMID 30948266]; ESR2 (BioGRID) [PMID 29509190]; FOXA1 (BioGRID) [PMID 27926873].